microRNA set: P00059 p53 pathway
Species: Homo sapiens
Database: miEAA, miRWalk Pathways mature

microRNAs (206):
hsa-let-7a-5p, hsa-let-7b-5p, hsa-let-7c-5p, hsa-let-7d-5p, hsa-let-7e-5p, hsa-let-7f-5p, hsa-let-7g-5p, hsa-let-7i-5p, hsa-miR-1-3p, hsa-miR-100-5p, hsa-miR-101-3p, hsa-miR-101-5p, hsa-miR-103a-3p, hsa-mir-106a, hsa-miR-106a-5p, hsa-mir-106b, hsa-miR-106b-5p, hsa-miR-107, hsa-miR-10a-5p, hsa-miR-10b-5p, hsa-miR-122-5p, hsa-miR-1229-3p, hsa-miR-1236-3p, hsa-miR-124-3p, hsa-miR-125a-5p,
hsa-miR-125b-2-3p, hsa-miR-125b-5p, hsa-miR-126-3p, hsa-miR-1260b, hsa-miR-128-3p, hsa-miR-1285-3p, hsa-miR-1296-5p, hsa-miR-1301-3p, hsa-miR-130b-5p, hsa-miR-132-3p, hsa-miR-133a-3p, hsa-miR-138-5p, hsa-miR-140-3p, hsa-miR-140-5p, hsa-miR-141-3p, hsa-miR-143-3p, hsa-miR-144-3p, hsa-miR-145-5p, hsa-miR-146a-5p, hsa-miR-146b-5p, hsa-miR-148a-3p, hsa-miR-148b-3p, hsa-miR-149-3p, hsa-miR-149-5p, hsa-miR-150-5p,
hsa-miR-151a-3p, hsa-miR-153-3p, hsa-miR-155-5p, hsa-miR-15a-5p, hsa-miR-15b-5p, hsa-miR-16-5p, hsa-miR-17-3p, hsa-miR-17-5p, hsa-miR-181a-5p, hsa-miR-181b-5p, hsa-miR-181c-5p, hsa-miR-181d-5p, hsa-miR-182-5p, hsa-miR-183-5p, hsa-miR-184, hsa-miR-185-5p, hsa-miR-186-5p, hsa-miR-18a-3p, hsa-miR-18a-5p, hsa-miR-18b-5p, hsa-miR-191-5p, hsa-miR-192-5p, hsa-miR-193a-5p, hsa-miR-193b-3p, hsa-miR-194-5p,
hsa-miR-195-5p, hsa-miR-197-3p, hsa-miR-199a-5p, hsa-miR-19a-3p, hsa-miR-19b-3p, hsa-miR-200b-3p, hsa-miR-200c-3p, hsa-miR-203a-3p, hsa-miR-204-5p, hsa-miR-205-5p, hsa-miR-208a-3p, hsa-miR-208b-3p, hsa-miR-20a-5p, hsa-miR-20b-5p, hsa-miR-21-5p, hsa-miR-212-3p, hsa-miR-214-3p, hsa-miR-215-5p, hsa-miR-216a-5p, hsa-miR-217-5p, hsa-miR-22-3p, hsa-miR-221-3p, hsa-miR-222-3p, hsa-miR-23a-3p, hsa-miR-23b-3p,
hsa-miR-24-3p, hsa-miR-25-3p, hsa-miR-26a-5p, hsa-miR-26b-5p, hsa-miR-27a-3p, hsa-miR-28-5p, hsa-miR-296-3p, hsa-miR-296-5p, hsa-miR-298, hsa-miR-299-5p, hsa-miR-29a-3p, hsa-miR-29b-3p, hsa-miR-29c-3p, hsa-miR-301a-3p, hsa-miR-302a-3p, hsa-miR-302b-3p, hsa-miR-302c-3p, hsa-miR-302d-3p, hsa-miR-30a-3p, hsa-miR-30a-5p, hsa-miR-30c-5p, hsa-miR-30d-5p, hsa-miR-31-5p, hsa-miR-3144-3p, hsa-miR-32-5p,
hsa-miR-324-3p, hsa-miR-324-5p, hsa-miR-328-3p, hsa-miR-331-3p, hsa-miR-335-5p, hsa-miR-340-3p, hsa-miR-340-5p, hsa-miR-342-3p, hsa-miR-342-5p, hsa-miR-345-5p, hsa-miR-346, hsa-miR-34a-5p, hsa-miR-361-5p, hsa-miR-363-3p, hsa-miR-365a-3p, hsa-miR-372-3p, hsa-miR-374a-5p, hsa-miR-375-3p, hsa-miR-376a-3p, hsa-miR-378a-3p, hsa-miR-380-5p, hsa-miR-3929, hsa-miR-421, hsa-miR-423-3p, hsa-miR-423-5p,
hsa-miR-424-5p, hsa-miR-425-5p, hsa-miR-429, hsa-miR-449a, hsa-miR-449b-5p, hsa-miR-451a, hsa-miR-454-3p, hsa-miR-455-3p, hsa-miR-484, hsa-miR-485-5p, hsa-miR-494-3p, hsa-miR-503-5p, hsa-miR-504-5p, hsa-miR-505-3p, hsa-miR-505-5p, hsa-miR-515-3p, hsa-miR-519a-3p, hsa-miR-519b-3p, hsa-miR-519c-3p, hsa-miR-519d-3p, hsa-miR-519e-3p, hsa-miR-520a-3p, hsa-miR-520b-3p, hsa-miR-520h, hsa-miR-548a-3p,
hsa-miR-559, hsa-miR-572, hsa-miR-590-3p, hsa-miR-605-5p, hsa-miR-608, hsa-miR-612, hsa-miR-615-3p, hsa-miR-639, hsa-miR-652-3p, hsa-miR-654-3p, hsa-miR-657, hsa-miR-661, hsa-miR-663a, hsa-miR-671-5p, hsa-miR-7-5p, hsa-miR-708-5p, hsa-miR-744-5p, hsa-miR-769-5p, hsa-miR-877-3p, hsa-miR-885-5p, hsa-miR-9-5p, hsa-miR-92a-3p, hsa-miR-92b-3p, hsa-miR-93-3p, hsa-miR-93-5p,
hsa-miR-935, hsa-miR-940, hsa-miR-942-5p, hsa-miR-96-5p, hsa-miR-98-5p, hsa-miR-99a-5p
